Organism: Homo sapiens
Source: Gene Ontology annotations
Aspect: molecular function
Evidence codes: IBA biological aspect of ancestor; IDA direct assay; IEA electronic annotation; IMP mutant phenotype; ISS sequence or structural similarity; NAS non-traceable author statement

Genes annotated directly (6):
- SLC40A1 (solute carrier family 40 member 1): enables, IDA (has input iron(2+); has output iron(2+)) PMID:15692071; ISS; IEA
- MMGT1 (membrane magnesium transporter 1): enables, IEA
- SLC25A28 (solute carrier family 25 member 28): enables, IBA
- SLC25A37 (solute carrier family 25 member 37): enables, IBA
- SLC39A14 (solute carrier family 39 member 14): enables, IEA
- SLC11A2 (solute carrier family 11 member 2): enables, IDA PMID:12734107; IDA PMID:17109629; IDA PMID:17293870; IMP PMID:25491917; 2 more

GO term: ferrous iron transmembrane transporter activity
Enables the transfer of ferrous iron (Fe(II) or Fe2+) ions from one side of a membrane to the other.
Identifier: GO:0015093
Parent terms: is a iron ion transmembrane transporter activity
